GO0005355 glucose transmembrane transporter activity
Rattus norvegicus, miEAA, miRWalk GO mature

microRNAs (2):
- rno-miR-133b-3p
- rno-miR-133a-3p
